Disease: amelogenesis imperfecta type 4
Species: Xenopus tropicalis
Database: Alliance of Genome Resources disease annotations
Description: An amelogenesis imperfecta which can has material basis in mutation in the DLX3 gene.
Identifier: DOID:0110053
Synonyms: AI4; AIHHT; Amelogenesis Imperfecta, Hypomaturation-Hypoplastic Type, with Taurodontism; amelogenesis imperfecta type IV; HYPOMATURATION-HYPOPLASTIC AMELOGENESIS IMPERFECTA WITH TAURODONTISM
Parent terms: is a autosomal dominant disease; is a amelogenesis imperfecta
Evidence codes: IEA electronic annotation

Associated genes (1):
- dlx3 (distal-less homeobox 3): implicated via orthology, IEA based on DLX3 (Hsa)
